Gene list: mesoderm formation
Species: Homo sapiens
Database: Harmonizome dataset GO Biological Process Annotations 2023
Description: The process that gives rise to the mesoderm. This process pertains to the initial formation of the structure from unspecified parts. (Gene Ontology, GO_0001707)
Link: http://amigo.geneontology.org/amigo/term/GO_0001707
Set type: biological process
Association: gene-biological process associations from curated gene annotations
Measurement: association by literature curation

Genes (21):
AHDC1, BMPR2, CRB2, EOMES, HMGA2, ITGA2, ITGA3, ITGA8, ITGB1, ITGB3, ITGB4, KDM6B, MESP1, MESP2, MSGN1, SCX, SMAD2, SNAI1, TBX19, TBX20, TBXT
